# GO0006361 transcription initiation from rna polymerase i promoter

Organism: Mus musculus
Source: miEAA, miRWalk GO mature

microRNAs (1):
mmu-miR-362-5p
